Feline foamy virus: curated Gene Ontology annotations
Source: UniProt-GOA
Evidence codes: IPI physical interaction

protein binding (molecular function, GO:0005515)
- bet (Protein Bet): enables, IPI with UniProtKB:Q4VDN5 PMID:15911774
